Vaucheria frigida: curated Gene Ontology annotations
Source: UniProt-GOA
Evidence codes: IPI physical interaction

identical protein binding (molecular function, GO:0042802)
- AUREO1 (Aureochrome1): enables, IPI with UniProtKB:A8QW55 PMID:22483116
